Organism: Xenopus tropicalis
Source: Gene Ontology annotations
Aspect: biological process
Further genes annotated only to more specific terms: 335
Evidence codes: IBA biological aspect of ancestor; IEA electronic annotation

Genes annotated directly (1):
- inpp5d (inositol polyphosphate-5-phosphatase D): involved in, IBA

Genes annotated directly: acts upstream of or within, IEA (10):
arrb1, arrb2, ddit4, ddit4l, dusp3, gsk3a, gsk3b, hhip, ovol2, ovol3

GO term: negative regulation of signal transduction
Any process that stops, prevents, or reduces the frequency, rate or extent of signal transduction.
Identifier: GO:0009968
Synonyms: down regulation of signal transduction; down-regulation of signal transduction; downregulation of signal transduction
Parent terms: is a regulation of signal transduction; is a negative regulation of cell communication; is a negative regulation of signaling; is a negative regulation of response to stimulus
Regulates: negatively regulates signal transduction
Child terms with annotated genes: negative regulation of cytokine-mediated signaling pathway (7); negative regulation of receptor guanylyl cyclase signaling pathway (2); negative adaptation of signaling pathway (5); negative regulation of Wnt signaling pathway (62); negative regulation of vascular endothelial growth factor receptor signaling pathway (1); negative regulation of lipopolysaccharide-mediated signaling pathway (3); negative regulation of toll-like receptor signaling pathway (3); negative regulation of fibroblast growth factor receptor signaling pathway (9); negative regulation of insulin-like growth factor receptor signaling pathway (2); negative regulation of G protein-coupled receptor signaling pathway (20); negative regulation of Notch signaling pathway (4); negative regulation of smoothened signaling pathway (6); negative regulation of insulin receptor signaling pathway (5); negative regulation of antigen receptor-mediated signaling pathway (4); negative regulation of growth hormone receptor signaling pathway (1); negative regulation of transmembrane receptor protein serine/threonine kinase signaling pathway (34); negative regulation of signal transduction in absence of ligand (4); negative regulation of ERBB signaling pathway (11); negative regulation of intracellular signal transduction (159); negative regulation of receptor signaling pathway via STAT (11); negative regulation of integrin-mediated signaling pathway (1); negative regulation of apoptotic signaling pathway (26)
